Organism: Homo sapiens
Source: miEAA, GO Annotations indirect mature

microRNAs (5):
hsa-miR-23b-3p, hsa-miR-26b-5p, hsa-miR-335-5p, hsa-miR-122-5p, hsa-miR-185-5p

microRNA set: regulation of mitochondrial DNA metabolic process (GO:1901858)
